SOD1 messenger RNA (SOD1 mRNA)
Therapeutic Target Database, successful target

Gene: SOD1
Synonyms: hSod1 (mRNA); Superoxide dismutase [Cu-Zn] (mRNA); Superoxide dismutase 1 (mRNA); Superoxide dismutase (mRNA)
Class: mRNA target
EC number: EC 1.15.1.1
Function: Destroys radicals which are normally produced within the cells and which are toxic to biological systems.

Drugs by highest clinical status
Approved: Tofersen
Phase 1: ISIS-SOD1
Investigative: ISIS 150463; ISIS 150454; ISIS 150450; ISIS 150451; ISIS 150452; ISIS 150464; ISIS 150453
